Organism: Homo sapiens
Source: Harmonizome dataset DISEASES Text-mining Gene-Disease Association Evidence Scores
Set type: disease
Association: gene-disease associations from automated text-mining of biomedical literature
Measurement: association by text-mining

Genes (1389):
NF2, SMARCB1, SYP, GFAP, TP53, ENO2, PGR, NF1, RDX, SST, EPB41, MIB1, IDH1, MSN, EGFR, PCNA, NES, CD34, PROM1, SMUG1, MKI67, EZR, TXNDC16, AKT1, VEGFA,
PDGFB, PTEN, CDKN2A, SCRT1, MGMT, ESR1, MMP9, OLIG2, IDH2, C1QBP, CD68, MMP2, BSG, CNST, CD99, CDH1, KIAA1549, BIRC5, LRRC4, CDC50B, CD4, CD44, TERT, DNMT3B, STAT3,
FN1, AVP, RAD54L, MDM2, DSP, MTX3, BCL6, MIA2, F8, MTOR, IGF1, S100A5, SRP72, POMC, CHGA, MN1, SOX2, RRP36, L3MBTL2, IL13RA2, NOTCH1, SHH, TXLNGY, IGLC2, WNK2,
SERPINI1, B3GAT1, EWSR1, ALPL, IGF2BP1, ST6GAL2, SUFU, IGF2, CASP3, CCND1, TRAF7, ERBB2, TNC, H3C2, H3C7, H3C8, H3C4, H3C12, H3C11, HBA2, SSTR2, CDKN2B, FGF2, H3C3, H3C1,
H3C6, H3C10, HBA1, NCAM1, PTCH1, MEN1, RBFOX3, BCL2L12, ALPP, ALPG, GTPBP4, FABP3, SLC2A1, ABCB1, BAX, MIR21, ARHGAP28, ELOA3BP, CDC50CP, SIPA1L1, TOP3A, FLT1, ZAR1, MYLK, CXorf66,
MYCN, PTN, PDGFRB, NDRG2, RAC3, PDGFD, CLDN1, RAC1, DMBT1, CTSB, CAB39, PDCD10, CLDN7, GAS2L1, RIC8B, CDK4, C1QTNF8, TF, IRGC, MAP2, SLC5A7, IGKV1D-42, STAT6, PRL, TIMP3,
PRKAR1A, PLAU, MTR, CKS2, ERBB4, ABCG2, SLITRK3, CLDN6, CDKN2C, HOXA6, CXCL12, CALM1, FASTK, TNFSF10, PPP1R12A, GPM6B, CASP8, RAB36, CA9, CYP4F22, RB1, SPP1, AR, GLI2, CASP9,
PTPRC, RTEL1, FUT4, CTSD, MLANA, RICTOR, RSPH14, ACSL5, TMEM97, PTGS2, RHBDD1, FER, PDGFRA, SMARCA4, SPAG11A, TBL1XR1, LGALS3, LRIG3, CLDN5, HRAS, NANOG, NAB2, KATNAL2, OLIG1, BCL2,
CALM3, CALM2, IGFBP2, PDLIM7, TTR, LUZP4, CASC3, SPAG11B, ERBB3, PTPRK, S100A6, CRH, OSBPL1A, EIF3CL, CD163, HDAC9, GLI1, TIMP2, ELOA3P, CALD1, HILPDA, IGF1R, DIS3L, INA, PPP2R2C,
GSTP1, SPTBN1, UBE2J1, CTSL, TOP1, SLITRK2, PIWIL3, SNED1, PTER, DDX3X, ROS1, IGLC3, PKM, TIMP1, TAP1, LRIG2, TGFB1, SH3BGRL3, FHDC1, PTGER4, MTHFR, GSTT4, GSTT1, SRC, PDS5A,
PTPRZ1, TNR, KRT7, PRELP, GHRH, ATP5F1C, CETN3, P3H4, VIM, ATRX, AFP, NPFFR2, SMARCE1, NGF, CRYAB, TFRC, ITGA2, SLITRK4, CDC50A, CDH2, S100A9, SLITRK5, SEC31A, PAK2, XRCC1,
FDCSP, CERT1, CHMP3, SETD1A, TTC28, ZIC5, GJA1, PKLR, TSPYL5, CCKAR, MSH2, BICRA, PTGDS, MVP, RALGDS, RPL37A, CENPV, CNGA2, EIF3C, DCAF1, SYNJ2, MYC, ALAD, MKNK1, CTSS,
ADAM23, OCLN, IL10, BCR, SLC15A2, CD6, DEFB126, NOTCH2, MDM4, SEC61G, CSTA, BCL2L1, HSPB1, NOTCH2NLA, FXYD3, CA2, CHMP2A, FGF1, CDKN1A, WWOX, FAXDC2, FGF9, CFH, MDK, CDC42,
CADM1, PMS2, EHD3, ATP23, SCGN, POP4, ASCL1, ATF5, DCX, MIR10B, H3-3B, H3-3A, MCM6, PIGF, XRCC3, FASN, ELOB, P2RX5, TGIF2LX, GALP, DNTT, FOSB, RPS6KB1, ANXA5, CTNNB1,
IL6, FGFR1, TLE2, SLITRK6, HOXD10, B4GALT5, GRID2IP, CAMK4, MAPK3, NGFR, UGP2, MCM10, MBP, CALB2, ODC1, MMP1, EIF1AY, RCN2, MYOG, PDCD4, CSTB, CCKBR, AQP4, MYCL, ST7L,
NR3C1, TRAK1, EDNRA, KARS1, GRID1, FUS, GHR, RAC2, HJURP, MB, LACTB, GSTM1, PIDD1, CAMK1, CDK6, FOS, SOX6, SMO, C1D, MPRIP, WT1, PITPNB, PKP2, PKP1, PANX3,
NEFH, WNT2, GSTM3, EGFL6, DHFR, NNAT, IFNB1, FNDC1, PRMT5, NECTIN1, SARS1, SCN10A, TSPYL4, AQP1, ATM, ETV6, UBE2E1, SSX4, SSX4B, SULF2, PFKFB4, MLH1, RASSF1, DDX53, TBXT,
XRCC5, MYOD1, TMPRSS11D, CD79A, OGA, PARVA, MCM7, MCM5, GPR183, XIAP, ERAS, IRF4, AGO2, ADAM28, IL2, INS, EMCN, SPRED1, MCM3, RPS12, MIR15B, ARPP19, KLF6, KLK6, MED25,
TLE3, PBRM1, PARP1, RLN1, LCK, JAK1, PGF, BEND3, FAM107A, MMP14, NELL2, FASLG, HSP90AA1, WNT2B, PAX3, FBXO17, DBI, KITLG, CRLF1, GSC2, CORO1C, TSPO, PRKDC, ALKBH2, CAVIN3,
KDR, ERCC2, GNRH1, FMNL3, TSC2, TNF, CHEK1, MRPL19, PLCG1, SIN3B, BCHE, MON1A, EIF4E, SALL4, ADD2, NKTR, NRXN2, STK4, ABCA8, TP73, SERPINF1, ZFAT, IPO8, ID1, LYZ,
MET, CENPF, NUSAP1, FOXD2, CSAD, JUN, BMP4, IL1B, IVL, ADGRB1, EBF3, TJP1, DBF4, OTP, TNNT1, HOXA3, HOXD8, HGF, CAV1, KRT5, POLK, MAGEA3, HDAC1, VARS1, F3,
S100B, PIK3C2B, LMO7, LIMA1, CD27, PGRMC1, NPL, PLK4, KNG1, ZEB1, ZHX2, TYRO3, FAT3, FGD1, IGFBP3, PGM1, HIF1A, SEMA3A, FOXP1, MAP2K1, PXN, FBLN1, RGN, CXCR5, OR5K2,
ENO1, BIK, H2AX, SLC6A7, KLF4, ITGB1, TGFB2, ELK4, LIMK1, COL12A1, MIA3, FHOD1, KRT20, CXCL13, REST, CDK2, SSR2, EIF2B1, ACMSD, ALOX5, NCOA1, GNE, NTN1, ALB, STAM,
MGAM, RPS4Y1, LAMB2, PMEL, VWF, MUC5B, MGAT5, PID1, CTSH, P4HB, ALK, ZIC4, PTPN11, SYCP1, CSF2, SMAD5, SH2D2A, B2M, SAG, MARK3, NEUROG1, ATP2A3, PLS1, ATOH1, PTBP1,
SERPINB3, BACH1, APC, PRDM13, BRAF, FLII, PAX7, MYLIP, CNN1, PTPRN2, NELL1, BMP2K, SRRM4, FANCL, OTX2, NKX2-1, OSCAR, HOXB13, COPA, EPHB3, JAG1, MCM9, HTR2C, STC1, JKAMP,
NEFL, TWIST1, GDF6, FRS2, SFRP1, TRPC6, TAGLN, SMTNL1, NRP1, NLRC4, MRI1, BCAM, APP, ZFX, TMTC1, NEUROG2, TLN1, SLC26A2, NFKBIZ, APOLD1, SYNE1, DICER1, GPX3, LUM, GADD45A,
DOCK6, RAB18, OR4C12, LIN28B, CDAN1, WNT1, HAVCR1, GNB1L, PTBP2, NDRG1, NRBP2, CBL, CROCC, MYF6, AIM2, TCN2, FLI1, MX2, BIN1, MAP1B, ERV3-1, GNAS, GNRHR, SNRPN, DAP,
KRT1, FABP4, F7, TH, AURKA, CADPS, ID3, FABP7, SYN1, SOX10, POU5F1, CHRM3, ETV1, HSF4, SEM1, SETD2, DES, MYF5, SPINT2, BMI1, CYLD, ROCK1P1, SDHD, MAP4, RBP3,
NIBAN1, ROCK1, SACK1H, GZMA, GAP43, BRD4, SMARCC1, GAS7, PHF20, LINC00207, FOXJ1, PER3, PCDHGA10, GLI3, HMGA1, GLS2, EEF2, EPHA2, MARK2, NEO1, COA8, ZIC1, SOX4, KCTD11, SLC35A2,
CABIN1, HIVEP2, ZIC2, OMA1, HGFAC, DCXR, ERCC6, ATG12, KANK1, UTF1, BCAT1, MCRIP2, PLAT, WWC1, FCGR1A, ADCYAP1, CSN3, TNS1, NUMBL, SFN, KRT18, TSHB, RAF1, PAX6, HCRT,
S100P, CLU, HNF4A, PTCH2, NPY, TYR, EZH2, ANKRD11, UGT1A6, ATR, ADAM8, GNAT3, TCF21, CD79B, LDLR, SOX11, ASRGL1, HIC1, NOTCH3, NEFM, ACE, CD7, HMGA2, PAX5, FTL,
FTH1, SLITRK1, ARID1A, BDNF, NOTCH4, DPH1, CD19, INSM1, MSI1, HES1, LIFR, MAPT, DPYSL3, MMP7, ESR2, IL4R, TPM1, FSTL5, ATG7, RPL7A, AXIN1, NTS, MSH6, KRT19, MDH2,
PAX2, JAG2, RNASE2, MDH1, CARD17P, MERTK, MMP10, NTRK3, MXD4, MMP11, NEUROD1, PRODH, F2, ARPP21, PPM1D, ELAVL1, IGFBP6, GNAQ, ARHGAP36, HPDL, CWC27, BARHL1, RPH3AL, CCND2, IL17C,
IFNG, PDPN, KCTD21, GLYCTK, HEY1, ZZEF1, GDF7, NRG1, GLS, KMT2B, FUBP1, CBS, MAP4K1, ZMYM3, VCAN, CCNB1, SH3GL1, DOCK5, SCP2, LSAMP, S100A10, CERS4, TEAD1, CHL1, HLA-B,
CREBZF, IRS1, UNC5B, ALPI, KDM6A, MXI1, NCOA2, GGT2P, ENG, EPOR, GJB2, PLK1, OTX1, TP63, CCAR1, SOX9, PHLDA2, C9orf78, CARD11, TGIF2, MSI2, KCTD6, MALT1, MATN3, NTF3,
CD276, CT45A1, STRADA, PRDM1, C1QTNF5, GRM4, ADM, UGT1A1, PRP4K, TRH, SAMD3, MSTN, FCER1G, TLK1, GRIN3B, APC2, RUNX1T1, RAD17, ZNF638, PBX1, MELK, GCSAM, MAP4K5, CD74, ANK1,
BCOR, SDCBP, ANKRD12, FAM131B, HLA-C, OVCA2, NEUROD2, NAT1, TG, MTX1, NHLH1, CR1, GRIK4, SEMA6C, FKBP1A, CAST, EEF2K, AKNA, PRKD3, ZIC3, LIG3, ADRB2, KRT8, CARTPT, CD33,
MIR25, NECTIN3, MED14, TUBG2, GPS2, ZNF157, STAT2, TCF3, GAPDH, KDM7A, EPHB2, CDA, PCGF2, FBXW10, GFI1B, MYD88, NEURL1, MIRLET7B, TXNRD1, SMARCD2, BTRC, LTBR, FOXG1, MIR183, KDM6B,
CFLAR, DRD2, HDGF, OSMR, CTSC, TGFB3, CSH1, FGFR4, TFAP2A, CD151, CTSA, ASPM, TICAM2, TTF1, EN1, CSH2, CAV2, MAG, APPBP2, BHLHE23, DOCK8, CDKN1B, CYP2C9, GNRH2, CD5,
RHO, CRX, ID4, YAP1, GPR15, PHF19, LYAR, TUBG1, BACC1, SAP18, MXD3, EPCAM, GRIN2D, F13B, RPL30, LMO2, PCCA, UBE2G1, GAGE1, ZNF521, KMT2A, FREM3, DDX42, TIA1, XBP1,
L1CAM, CCM2, CD274, MYL4, HK2, GSK3B, MNT, PCGF1, HPD, ZBTB18, DKK2, SSR1, KIF3A, GSR, FKBP4, KCNH5, TNFRSF8, PROS1, EPHX1, CXCR2, RAG2, DDX1, RPS20, DAPK1, HNRNPAB,
TNFRSF13C, GALC, MYB, CYP3A4, NAP1L4, LTA, GAGE12I, CD24, ABCC1, CA10, DKK1, BCORL1, SCYL1, KCNA1, MX1, IGLV7-43, SHC1, EBF1, POLI, PENK, BCCIP, MXD1, MAGEA1, NFIA, CCL4,
FOXF1, GLUL, ADGRG2, ID2, RBM14, TGDS, FADD, RBPMS, KLK3, ELAVL2, H3-7, ST8SIA2, GRIK1, JMJD6, DNM3, IGHV3-30, NOP53, DYNLRB1, THBS4, DYRK1A, MEIS1, TNFRSF18, EN2, PLPP3, SELENOS,
MYT1L, ACTL6A, PHLDB1, MKNK2, HHIP, PANX2, MIR222, DNER, ARL13B, SRY, MIR363, HNRNPM, PRC1, SLCO6A1, DPYSL5, HOXC4, OGG1, SMARCC2, CDK14, CCNB3, TADA3, BPI, KLF10, LIG4, PRDX3,
MIR221, CIZ1, JUP, LTF, CCDC26, MIR211, PPP1R15A, GMFB, KIF23, CRYM, CDKN2D, CIC, MYL6, TPT1, MAPRE1, RNASE1, SERPINA2, STAT5A, SCIN, EP300, CYP2D7, ABCB4, BMP7, PARD3, BDKRB1,
GH1, TOX, TNFSF13B, AKR1B10, IGHV4-39, NPS, NKX2-2, CYP2D6, ZC3H12A, LYVE1, CUL3, HDAC3, ITGA3, EEF1D, ALDH1B1, FMNL2, UBE4B, BCAS3, LMO3, DOCK1, KLK1, PLCB2, MLST8, IFIT3, CH25H,
GALNT1, CDK20, MIR181C, VIPR1, EPB41L3, ST6GAL1, P2RX7, NT5E, FGFR2, HNRNPF, PRG1, SPARC, GRIA4, SPAG1, HOXD9, IRF7, PIK3CG, RXFP1, OSM, HSD17B1P1, PDGFC, AICDA, CFL2, PYGB, DDX3Y,
IGHV3-9, FMNL1, SRR, LAMA4, DIAPH3, MNX1, HUWE1, SOCS6, NOB1, PYGL, GNAZ, KDM2B, ABCC4, TLR9, SKP1, PHYH, XRCC2, FOXM1, MIR223, MAGEA4, RACGAP1, IHH, LHX1, RHOB, IER3,
GATA6, CERS2, DNAJC15, DIABLO, SSTR3, HOXA9, GRIN3A, DAAM2, PRMT3, SCG3, ROBO1, CLTB, HLA-A, SNAI2, GAS2, ASXL2, TNFRSF19, WNK3, OXCT1, FBXL15, GPR68, PDGFA, GFI1, RBPJ, SOX8,
USP9Y, APAF1, BRD3, HES6, STAT1, MATR3, HGS, LASP1, APBA3, TNFAIP3, CCK, H4C3, H4C2, H4C1, H4C6, H4C5, H4C4, H4C12, H4C11, H4C9, H4C8, H4C15, H4C14, PPIG, PYGM,
BCO1, H4C13, H4C16, CETN2, GRIA1, CEBPB, TAC1, MLPH, PIN4, EPS8, EPO, ANXA7, CST7, HPGDS, PLXNB1, GCG, NAV3, SLC10A1, RAB4A, FZD9, NUMB, RNF2, PRKN, CDC25A, RAPGEF1,
CCL19, BRCA2, PRKCE, STS, ZP2, SH3GL2, CDC25C, PDE1C, MIR186, LGR5, ADA, NDRG4, CRP, PNMA2, PIWIL2, DIAPH2, EMILIN1, VCL, PIKFYVE, MAL2, PRF1, MAGEA12, PTPN12, NAT10, ZNF148,
PRAME, KLK15, NMBR, RXRB, TERF1, PTPRD, MIR17, TECTA, CDH5, DLGAP5, NR2F1, ATG5, ITGAD, JARID2, PIAS2, RHD, TBR1, AKR1D1, ADGRL4, HOXB3, KLF8, ASPH, RCOR1, CD164, GYS1,
DUSP4, CA5A, DAXX, NDST1, NARS1, ARC, GDI2, BAP1, FBXO44, TRRAP, ENPP2, SMARCA5, H1-2, GPX5, HES5, SMARCA2, LIMK2, VDAC2, FOXL1, GUSB, GPX4, ETS1, RXRG, FBXO42, TNFRSF10D,
IRS4, NCF2, CALCA, MCM4, PIK3CA, SMPD3, GSTA3, GSTA2, LDHC, BHLHE40, GSTA4, CMAS, NFKB1, IDO1, CNTN5, APOD, CA3, HPSE, EIF2AK3, CST3, FEZF1, CDK5R1, GABRA5, FZD10, GSTA1,
YWHAH, CHI3L1, SSTR1, DDX19B, GPR135, MAGEA10, LRP1B, GPX1, GPR148, CREBBP, GRP, DAAM1, GABRE, VIPR2

Set: central nervous system cancer
A nervous system cancer that is located_in the central nervous system. (Human Disease Ontology, DOID_3620)
